Organism: Mus musculus
Source: SMPDB, Enrichment Map gene sets
Note: members projected from human orthologs

Genes (1):
Cyp2u1

Pathway: Flavonoid Biosynthesis
Identifier: SMP0012021
